Gene class: Cell line expression cluster 12: Bone cancer - Neuronal signaling
Species: Homo sapiens
Database: Human Protein Atlas

Genes (237):
POU6F1, SLC16A11, ANKRD42, ALX3, TPTE2, MACROH2A2, FAM110A, NKX6-1, NUDT11, OR4E2, FOXC2, TMEM132B, RAX, POU3F2, ESRRB, JPH1, AP4B1, POU1F1, KRTAP4-11, NUDT10, KLKB1, SH3GL3, ANKRD63, KCNE4, TMEM229A,
ASIP, H1-1, OTUD3, HMCN1, SLITRK3, COL11A2, CENPVL1, ASIC2, PRAMEF1, ADRB1, SYT6, CYP4F22, FABP6, ZNF385D, AMER2, CD99, TMEM271, SHISA6, GDF6, ADRB3, LPL, FAS, TLX1, NELL2, NKX2-2,
TSHZ3, HS3ST2, PROKR1, DBX2, SEPTIN5, EPB41, NPY5R, SLCO5A1, GOT1L1, TNNI3, GALNT17, MBD3L2, UTS2, OR8D1, FAT4, ABHD14A-ACY1, NPTXR, CAMK1G, MBD3L5, MYO1H, TAF11L10, PAX7, SEZ6L, NRGN, LRRC4C,
CPNE4, KDSR, ATP11C, DENND2C, KCNN1, CLDN5, LDB2, OLFM1, KANK3, PATE4, CCK, CSPG5, FCGRT, STARD13, GNA14, CACNB2, AADACL4, CACNA1I, MDFI, SIAH3, PNMA2, DAB1, NKX2-4, KRT40, VAX1,
OR4E1, KRT12, CLSTN2, MTNR1A, PATE2, HOXD9, FAM156B, TAFA5, TSPAN11, METTL24, PREX1, CYP27C1, YPEL5, NCKAP1L, CDKL2, PDE1B, ALG6, PRSS35, GABRG3, RFPL4AL1, ADGRA1, NTNG2, XG, UBE3D, MRO,
KASH5, NYAP1, PCDH17, CORT, FRG2, CD207, GSTM4, KCNAB3, FER1L5, SRSF12, FEZF1, SLC24A2, FLRT2, TRMT9B, EFS, ADGRG2, KCNK18, TENM1, NXPH4, OR2A4, KMO, CENPVL3, POU3F1, LIPM, PPP1R1A,
SPATA6L, DACT2, EGFLAM, DLG2, KLRD1, MAPT, TMEM215, SNTG1, TMEM114, SBSPON, MBD3L4, NEUROD6, CYYR1, RBM11, C22orf15, PHOSPHO1, LBX1, KCNA2, ARX, ENSG00000272297, HOXD11, PKP1, UGT3A2, LONRF1, DCLRE1B,
SYCP1, LOC128092253, ADRA1A, STH, MBD3L3, TRAV1-2, RBFOX1, ITPRIPL1, LOXHD1, KLC3, RUNDC3B, STAMBPL1, CENPVL2, HOXD13, SCNN1G, WDR64, HS3ST4, TMEM38A, ABHD6, CACNG3, GRM2, GDF10, JAKMIP2, FGF13, AKAP7,
XKR4, AK7, PRR5L, LINGO1, HAP1, PDYN, ADRA1D, NKX3-2, ZKSCAN2, CCDC171, TRAV7, CHRNA4, TEX46, MAFB, ENO4, TAF11L5, BARHL2, HOOK1, JPH3, LIPI, NRDC, APCDD1, PLA2G3, CPNE7, TMEM240,
ZSWIM6, TRAV6, HOXD12, RAMP3, PTGER3, NRN1, SLC30A3, WASF1, WWOX, MBD3L2B, ENSG00000290316, HOXD10
